Organism: Homo sapiens
Source: Enrichr library Rummagene signatures
Set type: gene sets mined from supplementary tables of open-access papers
Resource: https://rummagene.com/

Labelled up (421):
AAK1 ABCC4 ABI2 ABRACL ACTR5 ACVR1C ACVR2B ADM AEBP2 AFAP1 AGTR2 AHR AKT3 AMER1 ANGPT2 ANGPTL2 ANKRD13A APOLD1 ARFGEF3 ARHGAP26 ARID3A ARL8B ARPP19 ASB8 ASXL3
ATAD5 ATG2B ATL2 ATP6V1A ATP8A1 ATPSCKMT ATXN10 AXIN1 BACH2 BAHCC1 BASP1 BCL11A BSN BTBD7 BTLA BTRC CAAP1 CACNA2D2 CADPS2 CALCOCO2 CAMK1D CCDC117 CCDC186 CCDC88A CD276
CDC25A CDC42BPA CDCA7L CDIP1 CDK19 CELF2 CEP63 CFAP52 CHIC1 CHML CLASP2 CLCN4 CLDN8 CLIC4 CLIC5 CLIC6 CLPTM1L CMTM6 CNN3 CNR1 COL4A4 COPA COPS2 CPLANE1 CPSF2
CREB5 CRTAM CSNK1G1 CTBP2 CTNND1 CYP19A1 CYTH3 DBT DCAF10 DCP1A DCP2 DCTN5 DCX DDX5 DDX52 DEPDC1 DIXDC1 DLGAP2 DNAJB5 DNAJC5B DNER DPY19L1 DSCAML1 DSCC1 DSEL
E2F7 EBF3 EDA EFCAB14 ELAVL1 ELF5 ELK1 ELMOD1 ENAH EPG5 EPHA7 EREG ERP44 ESR1 ESRRG ETAA1 ETV6 EXOC2 F8 FAM114A1 FAM120C FBH1 FBLN7 FBN1 FBXL7
FBXO30 FBXW11 FGF13 FKBP5 FNBP4 FNIP1 FOXO3 FRAS1 FRAT2 FRS2 FYRD1 G6PC2 GABPB2 GABRB3 GAL3ST4 GALNT17 GALNT7 GCNT1 GK5 GLIPR2 GLT8D1 GOLGB1 GPHN GPR155 GPR180
GPR26 GRIA1 GRM1 GSPT2 HDAC4 HELZ HEY2 HIC2 HLCS HNRNPF HNRNPK HNRNPU HOMER1 HRC HS2ST1 HS3ST4 HS6ST3 HSDL1 HSPA13 HYCC2 IGDCC3 IGDCC4 IGF1R IKZF2 ING3
IP6K1 IPCEF1 IPO9 IRF4 ITGA2 JADE2 JTB KAT7 KATNAL1 KATNIP KCNC1 KCND2 KDM5C KDM7A KIF11 KLF12 KLF13 KPNA3 KRIT1 KRT33A KRTAP11-1 LAMA4 LAMC2 LARP1 LATS2
LECT2 LIPG LMBR1 LONRF2 LRATD1 LRP6 LRRC4 LYRM7 LZTS1 MACROD2 MANEA MAP2 MAP3K2 MAP3K8 MAPK1 MAPK8IP3 MAPKAP1 MAPRE1 MBNL3 MED1 MEGF11 MEIS2 MFAP3 MFAP3L MGA
MITF MKLN1 MLEC MMAB MRE11 MRO MRTFB MS4A15 MTF1 MTX3 MYCL MYCLP1 MYLK4 MYO5A NALF1 NAV1 NDFIP1 NECAP1 NELFA NELL2 NEUROD4 NFIB NLGN3 NPL NPR3
NPTX1 NR4A2 NRIP3 NRP1 ONECUT2 OTUD3 PABIR2 PALM2AKAP2 PAPOLA PAPOLB PCNX1 PCTP PDE11A PDE4B PDE4D PDE7B PDLIM5 PDZRN4 PHAX PHB2 PHF2 PHF21B PIK3IP1 PIKFYVE PISD
PITPNB PJA2 PKNOX2 PLPPR5 PPARA PPARGC1A PPFIBP1 PPP1CB PPP1R2 PPP1R2B PPP1R2P1 PPP4R1 PPP4R3A PRCD PRICKLE2 PRKAA1 PRKAG2 PRKG1 PSME3 PTAR1 PURB RAB5C RAP1A RASSF2 RASSF5
RCBTB2 RCE1 RFC3 RIC8B RIMKLA RNF144B RNF44 RPRD1A RRM2 RUNX1T1 RWDD4 SCMH1 SEC16B SEC62 SELENON SEMA3A SEMA3D SENP5 SENP7 SF3A3 SFXN2 SFXN5 SGCD SH3PXD2A SH3TC2
SLC11A2 SLC1A1 SLC22A3 SLC23A2 SLC39A2 SLC71A1 SLCO3A1 SLF2 SLITRK2 SMAD4 SMARCAD1 SMC5 SNAP29 SOST SOX11 SOX13 SOX4 SPATS1 SPOCK1 SPTBN1 SRGAP3 SRSF10 ST8SIA1 STX12 SYN1
SYNGAP1 TANC2 TBC1D22B TBK1 TCEAL1 TCEANC2 TCERG1L TEAD1 TENM4 TENT4B TET2 THAP2 THOC2 TLNRD1 TMED10 TMED7 TMED7-TICAM2 TMEM143 TMEM200B TMTC1 TMX1 TNRC6B TOMM20 TPD52L2 TRANK1
TRHDE TRIM14 TRIM2 TRIM45 TRPM6 TSHZ3 TSPAN12 TSPAN2 TXLNB U2SURP UBA6 UBE2H UBE2Q1 UBTF UNC5D USF3 USP31 VANGL1 VSIG1 WAPL WDR44 WIZ WSB2 XPO6 YBX1
YPEL2 ZBED4 ZC3H18 ZC3H7B ZFHX4 ZFPM2 ZFX ZIC1 ZIC3 ZKSCAN1 ZMYM4 ZNF148 ZNF207 ZNF362 ZNF382 ZNF532 ZNF609 ZNF641 ZNF644 ZRANB1 ZSWIM5

Gene list: PMC2896697-425939.f1.xls-UP-hsa-mir-539
Study: PMC2896697
